Organism: Homo sapiens
Source: Harmonizome dataset DISEASES Text-mining Gene-Disease Association Evidence Scores
Set type: disease
Association: gene-disease associations from automated text-mining of biomedical literature
Measurement: association by text-mining

Genes (181):
EPM2A, NHLRC1, CSTB, PFKL, ITGA2, CAPN1, PRKN, PRICKLE1, PPP1R3C, CPSF4, PDCL, DMGDH, GARS1, SLC25A3, PPP1R3D, EPM2AIP1, PWP2, SET, PRDM8, EFHC1, F2, NNAT, TRAPPC10, NFU1, MEOX2,
PTPRD, POLI, GOSR2, SCARB2, PTPN12, GBE1, CLN6, SH3TC2, CTSS, H1-4, NUDT4, PYGB, PYGL, PTPN11, VCL, DCP1A, ASPH, PYGM, ANKRD54, PGLYRP3, PCDHGA10, SYN3, KPNB1, PPME1, SERPINI1,
NME1-NME2, CHURC1, RCN1, EMP3, CTSF, NFYB, CLN3, CTSB, NME2, ZNF224, KDELR1, GAA, BLOC1S4, GYG1, SIL1, CST4, SV2A, GLRA1, U2AF1, NUDT3, EMP1, FLVCR2, MRO, SRPRA, DENND2B,
TMPRSS3, ME3, SYN2, EIF2B5, PFKM, AGL, DIO1, RHCE, MAP3K12, PTBP2, PVALB, DNAJC5, HBP1, TRIM32, PERP, TREM2, NBPF8, DVL2, CA2, FRMD6, DUSP3, GBA1, ST13, TBP, C1QB,
PRTN3, TWNK, P4HTM, TP63, CUX1, CLCN2, HFE, DDX21, RERE, IARS1, CLN5, MT2A, ARX, MEA1, CTSE, SRRM1, AP1M2, MTSS1, SUOX, RHD, SCN1A, BPGM, PGAM2, F10, KCNQ3,
AP2M1, ELL, SIX2, CA4, TPP1, COL6A2, SCN1B, HSPA4, EFNA5, PTBP1, FAT1, RAD52, BCO1, MMP12, PGAM1, CTSH, MNT, TYROBP, PTPN2, ATN1, SLC26A3, SLC4A4, KCNQ2, CRYGD, TXNL1,
RACK1, PTPN3, TNFRSF11A, SLC8A1, DAND5, SACS, MECP2, ATP1A2, KCNA1, AIRE, AK6, APOD, HSPA5, C1QBP, BCS1L, CHRNA4, SNCA, CFP, CTSL, GAN, UBE2H, SGK1, MX1, CTSK, SLC2A1,
SCN3A, FUS, TUBA1A, HSF1, SCN8A, HSPA8

Gene list: variable age at onset electroclinical syndrome
